TBR1 (T-box brain transcription factor 1)
Homo sapiens, TransmiR v3, literature

Regulated microRNAs, direction not stated (1):
- hsa-mir-32: HCT-116, DNA pull-down assay and mass spectrometry (MS); PMID 30881496
